Organism: Candida tropicalis MYA-3404
Source: Gene Ontology annotations
Aspect: molecular function
Evidence codes: IEA electronic annotation

Genes annotated directly (1):
- CYR1 (adenylate cyclase): enables, IEA

Further genes annotated to more specific terms (6):
CTRG_01540, CTRG_01554, CTRG_06050, RBT7, RNY11, SEN2

GO term: phosphorus-oxygen lyase activity
Catalysis of the cleavage of a phosphorus-oxygen bond by other means than by hydrolysis or oxidation, or conversely adding a group to a double bond.
Identifier: GO:0016849
Parent terms: is a lyase activity
Child terms with annotated genes: tRNA-intron lyase activity (3); adenylate cyclase activity (1); ribonuclease T2 activity (3)
